Transcription factor: FOXP4 (forkhead box P4)
Species: Homo sapiens
Database: ChEA3 tissue library, adipose
Content: genes co-expressed with the factor in samples of this tissue

Co-expressed genes (300):
ATN1, MAP2K7, ZNF213, TESK1, MED15, SETD1B, EHD2, LRP5, SYVN1, DNM2, CHERP, FBRSL1, TRIM8, TCF7L1, PRR12, BICRA, INF2, WIZ, LIPE, CAMTA2, BAHCC1, RAB11B, SETD1A, ZMIZ2, ADGRL1,
RNPEPL1, ZNF362, PNPLA2, CLASRP, MGRN1, NFIC, MYH14, ZNF865, WBP2, PALM, MAP3K11, LRCH4, ZBTB7A, GIT1, CNOT3, NOTCH1, CBFA2T3, TNK2, CCDC92, ZNF580, TSC2, HNRNPUL1, DAB2IP, DNAJC4, PITPNM2,
BRD4, PACS2, DBP, EPN1, SP2, ZDHHC8, AKT2, PTPN23, TBC1D17, NCOR2, NFIX, MBD6, PCIF1, OGDH, RERE, RBPMS2, TFEB, RNF208, MED16, KIFC3, INPP5E, CYB5R3, BCL9L, FBRS, ABCA2,
ABCA3, TMEM259, POM121, KCNQ4, REPIN1, RFX1, ATXN2L, SLC2A4RG, ZMIZ1, SKI, DUSP8, ASPNAT, BCAM, RXRA, CTIF, RGS12, ULK1, TNS2, ARHGAP33, UCKL1, RABL6, CRIP2, ZNF703, KIF26A, PTPRF,
ZNF467, POM121C, PDE4A, ATP6V0C, SLC12A7, NHERF2, MED25, EXD3, WWP2, MINK1, SAFB, NOVA2, STK40, RIPOR1, KLHDC4, SHANK3, PRAG1, VAC14, CNTFR, MAP7D1, KANK3, MLXIPL, DVL3, JUP, RHOT2,
NELFA, HSD17B1, GAK, DGKZ, RANBP3, RAI1, LMF2, PLXND1, SF3A2, JAG2, TRARG1, ARHGEF40, RGMA, SOD3, FHIP2B, CRTC1, ARHGEF1, RELA, MLLT1, PPP1R12C, ERF, SLC6A8, TMC6, MTA1, NFYC,
ZBTB7B, CMIP, HCFC1, SPTBN4, PPDPF, HSPG2, TRIM47, STXBP1, CROCC, PRR14, TLE5, PLEKHG5, VWA1, SSBP3, CIZ1, LTBP3, PELP1, PHF2, CELSR2, ATP13A2, MAPRE3, FLYWCH1, SEMA6B, GGA3, RAPGEF1,
ARAF, ZC3H3, TBKBP1, PIM3, SH2D3C, REXO1, ANKRD11, LENG8, PRKD2, TOLLIP, DOCK6, H1-10, GAS2L1, LTBP4, SCAF1, PPP1R13B, AC005077.14, KRI1, ZNF358, CCDC97, CIC, NPEPL1, EGFL7, FHOD1, CDC42EP1,
PIEZO1, RADIL, CHRD, PIGQ, CYGB, PRRC2A, KMT2B, AGPAT3, RAB3IL1, GET4, PTH1R, TCEA2, TBC1D9B, BAG6, GNA11, SLC35C1, KANK2, LZTS2, MEF2D, AKAP8L, BRF1, PRKACA, IQSEC1, SOX13, MYO1C,
TMEM175, WFS1, MAP3K10, CCDC120, CDC42BPB, PML, PHF8, PACS1, KLF2, NACC2, PCDH1, TAF4, CASKIN2, SIN3B, MAU2, DLGAP4, EPB41L1, TMEM184B, ANO8, GSE1, FAM222B, DCAF15, RNF44, ACBD4, RASIP1,
TAOK2, GRINA, MGLL, GDPD5, RHPN1, ARHGDIA, FAAP20, POLR2A, LIMS2, TINAGL1, HDAC10, MED22, LRFN1, ZC3H18, SEMA4C, JUND, SH3GLB2, HEXD, PKN3, F8A1, SAFB2, CDK11B, GLI4, NATD1, MZF1,
ACTN4, CCDC124, HECTD3, PPIL2, COL18A1, CLCN7, IGSF8, CEP170B, RGS11, PNPLA7, SOX18, MAST3, MDFI, MCOLN1, ABCD1, RTL8A, NDOR1, GIGYF1, AGPAT2, LYL1, SCNN1D, PKD1P6, NOXA1, NPIPA1, SPSB3
